ZFP91 (ZFP91 zinc finger protein, atypical E3 ubiquitin ligase)
Homo sapiens, ChEA3 tissue library, retina

Content: genes co-expressed with the factor in samples of this tissue

Co-expressed genes (300):
API5, MMGT1, TRIM44, KPNA4, RAB22A, PRDM4, EIF5, MAP1LC3B, GRPEL2, SRRM1, LSM12, PIP5K1A, RIMOC1, UPF2, SUZ12, WAC, TENT4B, PRRC2C, SMNDC1, TAF3, EP300, RUBCN, CWC22, FNIP1, WNK1,
SBNO1, ZNF281, TMEM131, C6orf62, ELOA, GPATCH8, MED1, FAM168B, CSNK1A1, USP7, CDC73, AIRIM, ZBTB21, THRAP3, CUL3, THOC2, IGF2BP2, KIF5B, PPP2R2A, DENND5A, MAST2, ARIH2, GPBP1L1, EIF1, RALGAPB,
TAF4, STX16, GATAD2B, FCHSD2, SHTN1, HMGXB4, KIF2A, FOXJ3, CNOT4, SMG7, TAB3, STRAP, FAF2, NRDC, KPNA6, CEBPG, PPP2R5E, SIK3, TLK1, CNOT1, GSK3B, SCRN1, SLC38A1, DNAJC8, FYRD1,
ZCCHC14, TENT4A, TFCP2, LRRC37BP1, EIF4G3, SCAF4, TRAPPC6B, CLTC, DYNC1LI2, CBLL1, UBE2G2, SERINC3, ERC1, PDCD6IP, ESF1, SMARCC2, ATXN2, YTHDF2, PEA15, PAPOLA, PCBP2, CDC40, CCDC117, GARS1, SPEN,
LSG1, PPP6R3, CCDC43, DDX3X, CUL2, UPF3B, FOXJ2, CRY1, SUDS3, CTCF, ATXN2L, RBBP6, TRIP4, CBL, YWHAE, ATF4, EPRS1, NRG1, CFAP276, LARP1, NCOR1, RBM33, LL22NC03-80A10.6, SON, M6PR,
FUBP3, FEM1C, SMURF2P1, PIK3CB, SOCS4, CRCP, BICD2, PALB2, HSP90AA1, LMBR1, YWHAZ, BPGM, NFATC2IP, LUC7L2, FNBP1, PRPF8, TUT7, MAK16, DNAJA1, YWHAB, PDP1, FAM3C, ETV5, TERF2, KPNA3,
RAD21, ZBTB2, GSPT1, TCF20, ZNF749, BAZ2A, UBE2B, BAZ1B, BRCC3, DUSP8, PTPN12, CSNK2A1, KPNA1, MTF1, TMBIM6, DEDD, PRDX3P1, KCTD9, RASA2, WASL, CCDC6, LSM12P1, BRD4, IKZF5, STX12,
NUP58, DCAF1, XPO7, ANKRD40, WBP4, DDX20, ELAVL1, NEMP1, CTR9, RBM18, DNAJC13, CREBBP, GLS, HERPUD2, PLAGL2, KLHL12, BRPF3, KRTAP5-2, CSNK1G1, POLR2A, TXNL4B, EAF1, ABTB2, ASXL2, VPS35,
ANKIB1, RPGR, CCDC93, SASS6, CDC42BPA, INO80, TMEM54, PHF20, RALGPS2, GNAS, PATL1, WBP11, HIVEP3, CNOT6LP1, NIPA1, NBR1, C1QL4, DUSP5, ATXN1L, NDEL1, RBBP5, MINK1, PRDM2, SMC3, PSMD11,
PURB, LATS1, ARID1A, NUCLEOLIN, NCKAP1, INTS8, MED14, RAB5A, USP42, PHF21A, SLC36A4, TNRC6A, CEP120, TRIP12, RBAK, KRTAP5-1, LSM14A, TTF1, ERO1B, RNF19B, ARK2N, ZFR, DNAJB6, R3HDM2, OSBP,
HUWE1, CCDC82, CTBP2, PTPDC1, RBM22, RAPH1, SLC25A24, MAP4K5, ZNF280C, KRAS, TRMT6, CSDE1, ITCH, PRPF38B, KBTBD2, SLMAP, TOP1, MSL2, ZC3H11A, PITPNB, LIN54, ARHGEF2, IWS1, AMMECR1L, BRMS1L,
VAPB, POLR3F, OSBPL2, TSC22D2, KANSL1, ZNF808, STK4, LARP4B, SENP5, DCK, NCOA6, PDHX, WASHC2A, DCUN1D3, DCP1A, KHDRBS1, SMG5, RP11-392A14.9, KCTD6, USP12, RP11-472B18.1, ZNF41, IARS1, OPA1, PPP2CA
